# GO0006869 lipid transport

Organism: Homo sapiens
Source: miEAA, miRWalk GO mature

microRNAs (62):
- hsa-miR-505-3p
- hsa-miR-503-5p
- hsa-miR-122-5p
- hsa-miR-339-5p
- hsa-miR-7-5p
- hsa-miR-23a-3p
- hsa-miR-130b-3p
- hsa-miR-221-3p
- hsa-miR-324-3p
- hsa-let-7b-5p
- hsa-miR-877-3p
- hsa-miR-32-5p
- hsa-miR-191-5p
- hsa-miR-23b-3p
- hsa-miR-29b-3p
- hsa-miR-1260b
- hsa-miR-181b-5p
- hsa-miR-1-3p
- hsa-miR-125b-5p
- hsa-miR-26b-5p
- hsa-miR-205-5p
- hsa-miR-769-5p
- hsa-miR-192-5p
- hsa-miR-155-5p
- hsa-miR-21-5p
- hsa-miR-19b-3p
- hsa-miR-19a-3p
- hsa-miR-1296-5p
- hsa-miR-92b-3p
- hsa-miR-324-5p
- hsa-miR-1227-3p
- hsa-miR-98-5p
- hsa-miR-423-3p
- hsa-miR-548d-5p
- hsa-miR-30a-5p
- hsa-miR-132-3p
- hsa-miR-215-5p
- hsa-miR-296-3p
- hsa-miR-30c-5p
- hsa-miR-375-3p
- hsa-miR-222-3p
- hsa-miR-34a-5p
- hsa-miR-146a-5p
- hsa-miR-1301-3p
- hsa-miR-182-5p
- hsa-miR-615-3p
- hsa-miR-484
- hsa-miR-125a-5p
- hsa-miR-181a-5p
- hsa-miR-149-5p
- hsa-miR-193b-3p
- hsa-miR-92a-3p
- hsa-miR-365a-3p
- hsa-miR-877-5p
- hsa-miR-769-3p
- hsa-miR-148b-3p
- hsa-miR-16-5p
- hsa-miR-124-3p
- hsa-miR-93-5p
- hsa-miR-340-5p
- hsa-miR-335-5p
- hsa-miR-103a-3p
